NUP50 (Homo sapiens): relations recorded in curated interaction databases

NUP50 interacts with ACACA (BioGRID) [PMID 22863883]; ACTC1 (BioGRID) [PMID 30890647]; ADISSP (BioGRID) [PMID 35831314]; AHCTF1 (BioGRID) [PMID 34079125]; ANO5 (BioGRID) [PMID 34079125]; AP2A1 (BioGRID) [PMID 35831314]; AP2B1 (BioGRID) [PMID 26344197]; APEX1 (BioGRID) [PMID 28986522]; APP (BioGRID) [PMID 21832049]; ARHGEF19 (IntAct/BioGRID) [PMID 32203420]; ARID1A (BioGRID) [PMID 34079125]; ARID2 (IntAct/BioGRID) [PMID 26186194, 28514442, 33961781]; ARID3B (BioGRID) [PMID 34079125]; ASNS (BioGRID) [PMID 26344197]; ATG4B (BioGRID) [PMID 35271311]; B9D2 (IntAct/BioGRID) [PMID 26638075]; BANP (BioGRID) [PMID 25416956]; BAZ2A (BioGRID) [PMID 34079125]; BCL7B (IntAct/BioGRID) [PMID 26186194, 28514442, 33961781]; BCOR (BioGRID) [PMID 34079125]; BIRC3 (BioGRID) [PMID 30948266]; BLM (BioGRID) [PMID 34079125]; BOD1L1 (IntAct/BioGRID) [PMID 26186194, 28514442, 33961781, 34079125]; BRD4 (BioGRID) [PMID 32416067]; BRD7 (IntAct/BioGRID) [PMID 26186194, 28514442, 33961781].
NUP50 interacts with BRIP1 (BioGRID) [PMID 34079125]; BTAF1 (BioGRID) [PMID 34079125]; BUD31 (BioGRID) [PMID 34079125]; C1orf52 (BioGRID) [PMID 34079125]; C9orf78 (BioGRID) [PMID 34079125, 35241646]; CACUL1 (BioGRID) [PMID 34079125]; CCDC22 (BioGRID) [PMID 26344197]; CCNK (BioGRID) [PMID 35831314]; CCP110 (IntAct) [PMID 35709258]; CDC73 (BioGRID) [PMID 34079125]; CDCA2 (IntAct/BioGRID) [PMID 26186194, 28514442, 33961781]; CDK12 (BioGRID) [PMID 34079125]; CDKN1B (BioGRID/HPRD) [PMID 10891500]; CDV3 (BioGRID) [PMID 26344197]; CEP192 (IntAct) [PMID 35709258]; CFDP1 (BioGRID) [PMID 34079125]; CFTR (IntAct) [PMID 36012204]; CHAF1B (BioGRID) [PMID 34079125]; CHD7 (BioGRID) [PMID 34079125]; CIT (BioGRID) [PMID 31586073]; CLSPN (BioGRID) [PMID 34079125]; CNPY3 (BioGRID) [PMID 35831314]; COIL (BioGRID) [PMID 34079125]; COPA (BioGRID) [PMID 34079125]; CSE1L (BioGRID) [PMID 34079125, 35271311].
NUP50 interacts with CUL3 (IntAct/BioGRID) [PMID 21145461, 26344197, 35563538]; CUX1 (BioGRID) [PMID 34079125]; CXXC1 (IntAct/BioGRID) [PMID 26186194, 28514442, 33961781]; DACH1 (BioGRID) [PMID 34079125]; DDX39A (BioGRID) [PMID 32393512]; DDX42 (BioGRID) [PMID 34079125]; DHX16 (BioGRID) [PMID 34079125]; DHX36 (BioGRID) [PMID 35831314]; DHX38 (BioGRID) [PMID 34079125]; DHX8 (BioGRID) [PMID 34079125]; DLG1 (BioGRID) [PMID 35831314]; DTX2 (BioGRID) [PMID 35198878]; DUSP4 (BioGRID) [PMID 27432908, 28675297]; DYNLT1 (BioGRID) [PMID 26638075]; E2F1 (BIND) [PMID 12808131]; EIF4ENIF1 (IntAct/BioGRID) [PMID 27173435]; EIF4G1 (BioGRID) [PMID 26344197]; ELP1 (BioGRID) [PMID 22863883]; EMC9 (BioGRID) [PMID 35271311]; EMD (BioGRID) [PMID 34079125]; ENG (IntAct/BioGRID) [PMID 31540324]; EPB41L1 (BioGRID) [PMID 22863883]; ERO1A (BioGRID) [PMID 35831314]; ESF1 (BioGRID) [PMID 34079125]; ESS2 (BioGRID) [PMID 34079125].
NUP50 interacts with EZH2 (BioGRID) [PMID 27634302]; FAM131B (BioGRID) [PMID 35831314]; FBXO28 (IntAct/BioGRID) [PMID 26186194, 28514442, 33961781]; FBXW11 (BioGRID) [PMID 25515538]; FLNB (BioGRID) [PMID 26344197]; FNBP4 (BioGRID) [PMID 34079125]; GARS1 (BioGRID) [PMID 26344197]; GLB1 (BioGRID) [PMID 35831314]; GMFB (BioGRID) [PMID 26344197]; GPALPP1 (BioGRID) [PMID 34079125]; GPATCH4 (BioGRID) [PMID 34079125]; GPKOW (BioGRID) [PMID 34079125]; GSE1 (BioGRID) [PMID 34079125]; GTF2A1 (BioGRID) [PMID 34079125]; GTF2E1 (BioGRID) [PMID 34079125]; H1-2 (IntAct/BioGRID) [PMID 30021884]; H2BC13 (IntAct/BioGRID) [PMID 30021884]; H2BC21 (IntAct/BioGRID) [PMID 30021884]; H2BC5 (IntAct/BioGRID) [PMID 30021884]; H2BC9 (IntAct/BioGRID) [PMID 30021884]; H3-4 (IntAct/BioGRID) [PMID 30021884]; H4C1 (BioGRID) [PMID 30804502]; H4C11 (BioGRID) [PMID 30804502]; H4C12 (BioGRID) [PMID 30804502]; H4C13 (BioGRID) [PMID 30804502].
NUP50 interacts with H4C14 (BioGRID) [PMID 30804502]; H4C15 (BioGRID) [PMID 30804502]; H4C16 (BioGRID) [PMID 30804502]; H4C2 (BioGRID) [PMID 30804502]; H4C3 (BioGRID) [PMID 30804502]; H4C4 (BioGRID) [PMID 30804502]; H4C5 (BioGRID) [PMID 30804502]; H4C6 (BioGRID) [PMID 30804502]; H4C8 (BioGRID) [PMID 30804502]; H4C9 (BioGRID) [PMID 30804502]; HARS1 (BioGRID) [PMID 35831314]; HDAC1 (IntAct/BioGRID) [PMID 30021884]; HDAC6 (IntAct/BioGRID) [PMID 23752268]; HELZ (IntAct/BioGRID) [PMID 27173435]; HNRNPAB (BioGRID) [PMID 35831314]; HNRNPDL (BioGRID) [PMID 35831314]; HNRNPL (BioGRID) [PMID 35831314]; HNRNPU (BioGRID) [PMID 35271311]; HSPA1A (BioGRID) [PMID 32687490]; HSPA1B (BioGRID) [PMID 32687490]; HSPA7 (BioGRID) [PMID 32687490]; HSPBP1 (BioGRID) [PMID 26344197]; HTATSF1 (BioGRID) [PMID 34079125]; IFI16 (BioGRID) [PMID 25693804]; IMPDH2 (BioGRID) [PMID 26344197].
NUP50 interacts with IPO13 (BioGRID) [PMID 11447110]; ITSN2 (BioGRID) [PMID 32203420]; KDM3A (BioGRID) [PMID 34079125]; KDM3B (BioGRID) [PMID 34079125]; KEAP1 (IntAct/BioGRID) [PMID 32296183]; KHSRP (BioGRID) [PMID 26344197]; KIAA1143 (BioGRID) [PMID 34079125]; KIF14 (BioGRID) [PMID 31586073]; KIF18B (IntAct/BioGRID) [PMID 26186194, 28514442, 33961781]; KIF5B (BioGRID) [PMID 22863883]; KIFC1 (IntAct/BioGRID) [PMID 26186194, 28514442, 33961781, 34079125]; KLHL7 (IntAct/BioGRID) [PMID 26186194, 28514442, 33961781]; KMT2A (BioGRID) [PMID 34079125]; KNOP1 (BioGRID) [PMID 34079125]; KPNA1 (IntAct/BioGRID) [PMID 25416956, 26186194, 26496610, 28514442, 31515488, 32296183 and 2 more]; KPNA2 (IntAct/BioGRID/HPRD) [PMID 12176322, 25416956, 28514442, 32296183, 33961781, 34079125 and 1 more]; KPNA3 (IntAct/BioGRID) [PMID 25416956, 32296183, 33961781, 34079125]; KPNA4 (IntAct/BioGRID) [PMID 25416956, 26186194, 28514442, 32296183, 33060197, 33961781 and 1 more]; KPNA5 (IntAct/BioGRID) [PMID 25416956, 26186194, 28514442, 31515488, 32296183, 33961781]; KPNA6 (IntAct/BioGRID) [PMID 25416956, 26186194, 28514442, 32296183, 33961781, 35271311]; KPNB1 (IntAct/BioGRID/HPRD) [PMID 12176322, 26496610, 28514442, 33961781, 35271311]; LCOR (BioGRID) [PMID 34079125]; LDHB (BioGRID) [PMID 26344197]; LEMD3 (BioGRID) [PMID 34079125]; LMNA (IntAct/BioGRID) [PMID 22412018, 24927568, 29568061, 32344865, 34079125].
NUP50 interacts with LMNB1 (BioGRID) [PMID 34079125, 35271311]; LRPAP1 (BioGRID) [PMID 35831314]; LRRK2 (IntAct) [PMID 23075850]; LSR (BioGRID) [PMID 35831314]; MAPRE1 (BioGRID) [PMID 35271311]; MAPT (IntAct) [PMID 26269332]; MARF1 (IntAct/BioGRID) [PMID 27173435]; MCM3AP (BioGRID) [PMID 34079125]; MECP2 (BioGRID) [PMID 34079125]; MED1 (BioGRID) [PMID 34079125]; MFAP1 (BioGRID) [PMID 34079125]; MORC2 (BioGRID) [PMID 34079125]; MRGBP (BioGRID) [PMID 26186194]; MYC (BioGRID) [PMID 30415952, 35013218]; MYCN (BioGRID) [PMID 35013218]; MYSM1 (BioGRID) [PMID 34079125]; NAA40 (BioGRID) [PMID 33916271]; NACC1 (BioGRID) [PMID 34079125]; NARS1 (BioGRID) [PMID 26344197]; NCAPH (BioGRID) [PMID 35271311]; NCBP1 (IntAct) [PMID 32960270]; NCBP2 (IntAct/BioGRID) [PMID 24981860]; NCOR1 (BioGRID) [PMID 34079125]; NELFCD (BioGRID) [PMID 34079125]; NIBAN2 (BioGRID) [PMID 35831314].
NUP50 interacts with NISCH (IntAct/BioGRID) [PMID 27173435]; NOL11 (BioGRID) [PMID 34079125]; NOL8 (BioGRID) [PMID 34079125]; NPAT (BioGRID) [PMID 34079125]; NPM1 (BioGRID) [PMID 16648475]; NR2F2 (BioGRID) [PMID 35831314]; NSD1 (BioGRID) [PMID 34079125]; NSD3 (BioGRID) [PMID 34079125]; NSF (BioGRID) [PMID 35831314]; NTRK1 (BioGRID) [PMID 25921289]; NUP107 (IntAct/BioGRID) [PMID 24927568, 26496610, 34079125]; NUP133 (BioGRID) [PMID 24927568, 34079125]; NUP153 (IntAct/BioGRID) [PMID 10891500, 22939629, 26186194, 26344197, 26496610, 28514442 and 4 more]; NUP155 (BioGRID) [PMID 34079125]; NUP160 (BioGRID) [PMID 24927568]; NUP35 (BioGRID) [PMID 24927568, 32344865]; NUP43 (BioGRID) [PMID 24927568, 26912792, 32344865]; NUP85 (BioGRID) [PMID 24927568, 34079125]; NUP98 (BioGRID) [PMID 34079125]; NXF1 (BioGRID) [PMID 29395067]; OGT (BioGRID) [PMID 32994395]; OPTN (BioGRID) [PMID 33545068]; PABIR2 (BioGRID) [PMID 34079125]; PAIP1 (BioGRID) [PMID 26344197]; PAK2 (BioGRID) [PMID 35831314].
NUP50 interacts with PAN2 (IntAct/BioGRID) [PMID 27173435]; PBRM1 (IntAct/BioGRID) [PMID 26186194, 28514442, 33961781]; PCYT1A (BioGRID) [PMID 34079125]; PDZD8 (BioGRID) [PMID 35271311]; PEPD (BioGRID) [PMID 35831314]; PFDN2 (BioGRID) [PMID 26344197]; PFDN4 (BioGRID) [PMID 26344197]; PGK1 (BioGRID) [PMID 34079125]; PHF10 (IntAct/BioGRID) [PMID 26186194, 28514442, 33961781, 34079125]; PHIP (BioGRID) [PMID 34079125]; PLEC (BioGRID) [PMID 26344197]; PLEKHA4 (BioGRID) [PMID 31091453]; PLSCR1 (BioGRID) [PMID 25416956]; PML (BioGRID) [PMID 34795231]; PMPCB (BioGRID) [PMID 35831314]; PMS1 (BioGRID) [PMID 34079125]; POLR3C (BioGRID) [PMID 34079125]; POM121 (BioGRID) [PMID 34079125]; POM121C (BioGRID) [PMID 34079125]; PPM1G (BioGRID) [PMID 34079125]; PPP1CA (BioGRID) [PMID 29669786]; PPP1CC (IntAct/BioGRID) [PMID 24366813, 28330616, 30344098]; PPP1R3A (BioGRID) [PMID 24366813]; PPWD1 (BioGRID) [PMID 34079125]; PRCC (BioGRID) [PMID 34079125].
NUP50 interacts with PRKAA1 (BioGRID) [PMID 26344197]; PRNP (BioGRID) [PMID 36543142]; PSME3 (BioGRID) [PMID 26344197, 35271311]; PSME3IP1 (BioGRID) [PMID 34079125]; PSPC1 (BioGRID) [PMID 35271311]; PTBP3 (IntAct) [PMID 22575643]; PTK2 (BioGRID) [PMID 35831314]; PTPN2 (IntAct/BioGRID) [PMID 27880917, 28675297]; RAB7A (BioGRID) [PMID 34079125]; RAE1 (BioGRID) [PMID 34079125]; RAI1 (BioGRID) [PMID 34079125]; RAN (BioGRID/HPRD) [PMID 12176322, 35271311]; RANBP1 (BioGRID) [PMID 26344197]; RANBP2 (BioGRID) [PMID 26186194]; RANBP9 (BioGRID) [PMID 35833506]; RARA (BioGRID) [PMID 16648475]; RBBP6 (BioGRID) [PMID 34079125]; RBM26 (BioGRID) [PMID 34079125]; RBM27 (BioGRID) [PMID 34079125]; RBM33 (BioGRID) [PMID 34079125]; RBM6 (BioGRID) [PMID 34079125]; RBPMS (BioGRID) [PMID 25416956]; RDX (BioGRID) [PMID 35831314]; RECQL4 (BioGRID) [PMID 29229926]; REEP2 (BioGRID) [PMID 35271311].
NUP50 interacts with RFC1 (BioGRID) [PMID 34079125]; RFX1 (BioGRID) [PMID 34079125]; RGPD8 (BioGRID) [PMID 33961781]; RIGI (BioGRID) [PMID 32513696]; RIOK2 (BioGRID) [PMID 33961781]; RNF113A (BioGRID) [PMID 34079125]; RNF114 (BioGRID) [PMID 35831314]; RNF169 (BioGRID) [PMID 34079125]; RNGTT (IntAct/BioGRID) [PMID 26186194, 28514442, 33961781, 34079125]; RPRD1A (BioGRID) [PMID 35831314]; RPRD2 (BioGRID) [PMID 34079125]; SAP130 (BioGRID) [PMID 34079125]; SART3 (BioGRID) [PMID 22863883]; SBDS (BioGRID) [PMID 26344197]; SBNO1 (BioGRID) [PMID 34079125]; SEC31A (BioGRID) [PMID 35831314]; SENP1 (BioGRID) [PMID 34079125]; SENP6 (BioGRID) [PMID 34079125]; SETD1A (IntAct/BioGRID) [PMID 26186194, 28514442, 33961781]; SFSWAP (BioGRID) [PMID 34079125]; SGTA (BioGRID) [PMID 35543156]; SIRT1 (BioGRID) [PMID 34079125]; SLC4A1AP (BioGRID) [PMID 34079125]; SLFN11 (BioGRID) [PMID 34079125]; SLX4 (IntAct/BioGRID) [PMID 19596235].
NUP50 interacts with SMARCC2 (IntAct/BioGRID) [PMID 26186194, 28514442, 33961781]; SMARCD1 (IntAct/BioGRID) [PMID 26186194, 28514442, 33961781]; SMARCD2 (IntAct/BioGRID) [PMID 26186194, 28514442, 33961781]; SMARCD3 (IntAct/BioGRID) [PMID 26186194, 28514442, 33961781]; SNW1 (BioGRID) [PMID 34079125]; SON (BioGRID) [PMID 34079125]; SOWAHA (IntAct/BioGRID) [PMID 27173435]; SPEN (BioGRID) [PMID 34079125]; SPOP (IntAct/BioGRID) [PMID 26186194, 28514442, 33961781]; SPOPL (BioGRID) [PMID 33961781]; SRFBP1 (BioGRID) [PMID 34079125]; SRPK2 (IntAct/BioGRID) [PMID 23602568]; SRRM2 (BioGRID) [PMID 34079125]; SSB (BioGRID) [PMID 34079125]; STK10 (BioGRID) [PMID 35831314]; STXBP1 (BioGRID) [PMID 26344197]; SUGP1 (BioGRID) [PMID 34079125]; SUPT5H (BioGRID) [PMID 34079125]; SUPT6H (BioGRID) [PMID 34079125]; SUZ12 (BioGRID) [PMID 27634302]; TAF1 (BIND/BioGRID) [PMID 12808131, 34079125]; TAF15 (BioGRID) [PMID 34079125]; TAF3 (BioGRID) [PMID 34079125]; TAF4 (BioGRID) [PMID 26186194]; TCERG1 (BioGRID) [PMID 34079125].
NUP50 interacts with TCF20 (BioGRID) [PMID 34079125]; TCTE1 (IntAct) [PMID 26638075]; TFIP11 (BioGRID) [PMID 34079125]; TIPARP (BioGRID) [PMID 35439318]; TNPO1 (BioGRID) [PMID 35271311]; TOR1AIP1 (BioGRID) [PMID 22939629]; TP53BP1 (IntAct/BioGRID) [PMID 26186194, 28514442, 34079125]; TP53RK (BioGRID) [PMID 35831314]; TRAF2 (BioGRID) [PMID 35831314]; TRIM29 (BioGRID) [PMID 35831314]; TRIM33 (BioGRID) [PMID 34079125]; TRIM67 (BioGRID) [PMID 36215168]; TSC22D1 (BioGRID) [PMID 22863883]; TTI1 (BioGRID) [PMID 22863883]; TTLL12 (BioGRID) [PMID 34079125]; UBAP2 (BioGRID) [PMID 22939629]; UBE2I (IntAct/BioGRID) [PMID 26496610]; UBE2M (BioGRID) [PMID 28581483]; UBXN7 (BioGRID) [PMID 34079125]; USP28 (BioGRID) [PMID 34079125]; UTP14A (BioGRID) [PMID 34079125]; VIRMA (BioGRID) [PMID 29507755]; WASHC4 (BioGRID) [PMID 22863883]; WBP11 (BioGRID) [PMID 34079125]; WDHD1 (IntAct/BioGRID) [PMID 26186194, 28514442, 33961781, 34079125].
NUP50 interacts with WDR3 (BioGRID) [PMID 34079125]; WDR36 (BioGRID) [PMID 34079125]; WDR43 (BioGRID) [PMID 34079125]; WDR70 (BioGRID) [PMID 34079125]; WIZ (BioGRID) [PMID 34079125]; WRNIP1 (BioGRID) [PMID 34079125]; XAB2 (BioGRID) [PMID 34079125]; XPO1 (HPRD) [PMID 10891499]; XPO5 (BioGRID) [PMID 34079125]; XRCC6 (BioGRID) [PMID 30585729, 34079125]; YEATS2 (BioGRID) [PMID 34079125]; YJU2 (BioGRID) [PMID 34079125]; ZC3H14 (BioGRID) [PMID 34079125]; ZC3H4 (BioGRID) [PMID 34079125]; ZEB1 (BioGRID) [PMID 34079125]; ZFR (BioGRID) [PMID 34079125]; ZMAT2 (BioGRID) [PMID 34079125]; ZNF148 (BioGRID) [PMID 34079125]; ZNF292 (BioGRID) [PMID 34079125]; ZNF318 (BioGRID) [PMID 34079125]; ZNF384 (BioGRID) [PMID 34079125]; ZNF451 (BioGRID) [PMID 34079125]; ZNF512B (BioGRID) [PMID 34079125]; ZNF629 (BioGRID) [PMID 34079125]; ZNF830 (BioGRID) [PMID 34079125].
NUP50 interacts with ZRANB1 (BioGRID) [PMID 35944360]; ZSCAN18 (BioGRID) [PMID 34079125]; ZSCAN21 (BioGRID) [PMID 34079125].
NUP50 is in a complex with AAAS (IntAct) [PMID 12791264, 14681455, 23090414, 24315095, 26416747, 27016207 and 3 more]; AHCTF1 (IntAct) [PMID 12791264, 14681455, 23090414, 24315095, 26416747, 27016207 and 3 more]; GLE1 (IntAct) [PMID 12791264, 14681455, 23090414, 24315095, 26416747, 27016207 and 3 more]; NDC1 (IntAct) [PMID 12791264, 14681455, 23090414, 24315095, 26416747, 27016207 and 3 more]; NUP107 (IntAct) [PMID 12791264, 14681455, 23090414, 24315095, 26416747, 27016207 and 3 more]; NUP133 (IntAct) [PMID 12791264, 14681455, 23090414, 24315095, 26416747, 27016207 and 3 more]; NUP153 (IntAct) [PMID 12791264, 14681455, 23090414, 24315095, 26416747, 27016207 and 3 more]; NUP155 (IntAct) [PMID 12791264, 14681455, 23090414, 24315095, 26416747, 27016207 and 3 more]; NUP160 (IntAct) [PMID 12791264, 14681455, 23090414, 24315095, 26416747, 27016207 and 3 more]; NUP188 (IntAct) [PMID 12791264, 14681455, 23090414, 24315095, 26416747, 27016207 and 3 more]; NUP205 (IntAct) [PMID 12791264, 14681455, 23090414, 24315095, 26416747, 27016207 and 3 more]; NUP210 (IntAct) [PMID 12791264, 14681455, 23090414, 24315095, 26416747, 27016207 and 3 more]; NUP214 (IntAct) [PMID 12791264, 14681455, 23090414, 24315095, 26416747, 27016207 and 3 more]; NUP35 (IntAct) [PMID 12791264, 14681455, 23090414, 24315095, 26416747, 27016207 and 3 more]; NUP37 (IntAct) [PMID 12791264, 14681455, 23090414, 24315095, 26416747, 27016207 and 3 more]; NUP42 (IntAct) [PMID 12791264, 14681455, 23090414, 24315095, 26416747, 27016207 and 3 more]; NUP43 (IntAct) [PMID 12791264, 14681455, 23090414, 24315095, 26416747, 27016207 and 3 more]; NUP54 (IntAct) [PMID 12791264, 14681455, 23090414, 24315095, 26416747, 27016207 and 3 more]; NUP58 (IntAct) [PMID 12791264, 14681455, 23090414, 24315095, 26416747, 27016207 and 3 more]; NUP62 (IntAct) [PMID 12791264, 14681455, 23090414, 24315095, 26416747, 27016207 and 3 more]; NUP85 (IntAct) [PMID 12791264, 14681455, 23090414, 24315095, 26416747, 27016207 and 3 more]; NUP88 (IntAct) [PMID 12791264, 14681455, 23090414, 24315095, 26416747, 27016207 and 3 more]; NUP93 (IntAct) [PMID 12791264, 14681455, 23090414, 24315095, 26416747, 27016207 and 3 more]; POM121 (IntAct) [PMID 12791264, 14681455, 23090414, 24315095, 26416747, 27016207 and 3 more]; RAE1 (IntAct) [PMID 12791264, 14681455, 23090414, 24315095, 26416747, 27016207 and 3 more].
NUP50 is in a complex with RANBP2 (IntAct) [PMID 12791264, 14681455, 23090414, 24315095, 26416747, 27016207 and 3 more]; SEC13 (IntAct) [PMID 12791264, 14681455, 23090414, 24315095, 26416747, 27016207 and 3 more]; SEH1L (IntAct) [PMID 12791264, 14681455, 23090414, 24315095, 26416747, 27016207 and 3 more]; TPR (IntAct) [PMID 12791264, 14681455, 23090414, 24315095, 26416747, 27016207 and 3 more].